Highly expressed in CD27- IgD cell
Mus musculus, miEAA, Cellular miRNAome Highly expressed mature

microRNAs (9):
mmu-miR-26a-5p, mmu-miR-181a-5p, mmu-let-7f-5p, mmu-let-7c-5p, mmu-let-7g-5p, mmu-let-7i-5p, mmu-miR-21a-5p, mmu-miR-26b-5p, mmu-miR-142a-5p
